Decreased B Cell Proliferation MP:0005093
Mus musculus, Enrichr library MGI Mammalian Phenotype Level 4 2024

Set type: genes associated with a phenotype
Resource: http://www.informatics.jax.org/

Genes (77):
Ptprc, Bcl10, Cd59a, Zfyve16, Tlr4, Nfkb2, Ikzf1, Blnk, Cd74, Ube2n, Parp14, Dusp22, Traf6, Cd79a, Vav1, Prkcb, Spib, Dapp1, Tlr9, Ppm1d, Ercc1, Mavs, Cd81, Ly96, Zeb1,
Arhgef6, Cd80, Cd19, Bcl2, Mark2, Stat6, Tlr7, Peli1, Cd22, Pik3r1, Sema4d, Rel, Btk, Ptprcap, Rela, Skap2, Myd88, Ets1, Irak4, Pou2af1, Ly86, Bcl3, Relb, Hrh1, Arhgef1,
Sh3bp2, Prkdc, Bcl6, Irf4, Lyn, Nfkbia, Fli1, Pnp, Smad7, Plcg2, Rras2, Il5ra, Ighm, Tent5c, Irf2, Tnfrsf13c, Ccnd3, Id3, Tirap, Mtor, Clec4d, Unc93b1, Pik3cd, Sppl2a, Nfkb1,
Cd79b, Vav2
